Organism: Arabidopsis thaliana
Source: AGRIS AtRegNet

Confirmed direct targets, PMID 25533953 (2):
C4H, 4CL1

Transcription factor: MYB12 (AT2G47460)
